# shikimate metabolic process

Organism: Escherichia coli K-12
Source: Gene Ontology annotations
Aspect: biological process
Evidence codes: IBA biological aspect of ancestor; IDA direct assay; IEA electronic annotation

The chemical reactions and pathways involving shikimate, (3R,4S,5R)--3,4,5-trihydroxycyclohex-1-ene-1-carboxylate, the anion of shikimic acid. It is an important intermediate in the biosynthesis of aromatic amino acids.

Genes annotated directly (2):
- aroE (shikimate dehydrogenase): involved in, IDA PMID:3883995; IEA; IBA
- ydiB (quinate/shikimate dehydrogenase): involved in, IBA

Identifier: GO:0019632
Synonyms: shikimate metabolism
Parent terms: is a monocarboxylic acid metabolic process
